layer 1 of LOT
Mus musculus (genes given as human orthologs), Harmonizome dataset Allen Brain Atlas Adult Mouse Brain Tissue Gene Expression Profiles

Set type: tissue
Association: gene-tissue associations by differential expression of gene across tissues
Measurement: gene expression by in situ hybridization

High expression (1644):
MYCL, EIF4G3, EIF3D, PSAP, NT5C3B, CCDC59, SLC25A23, TNFAIP3, PRPF19, STX12, ANGEL1, CYP27B1, COPS8, AP2S1, ATF4, PICK1, ATAT1, ATF6, FRAS1, CFAP119, PRR15L, POFUT4, SUGT1, SOAT2, PUM1,
MACC1, CA8, EIF4G1, UHRF1, LYSMD3, AP2A2, MRPS33, LPIN3, BAMBI, MDH1B, RAD54B, HNRNPC, CCDC122, ZNRF2, GPRC6A, BLTP1, TMEM213, PDSS1, SMARCD3, MSL1, PBLD, DMRTB1, MRO, SPON2, CLSTN3,
IGSF8, PABPC1L, CUL1, CYP3A7, KLK12, SESN3, SDK1, NOP16, SLC1A5, YLPM1, LRBA, GJA5, NLRP4, ERBB4, SYN2, HHATL, HEXB, FBXL2, IL2RG, PLAC1, ZBTB12, AFG3L2, HNF4G, PXN, PIH1D1,
GNL3L, TGS1, PFAS, RSL24D1, PRDM11, PRNP, PDE6A, GOLPH3L, NLE1, KCNE4, UBQLN4, MAST1, MAD2L1BP, KAT2A, SLC43A1, NDC1, SKP1, TERF2IP, COXFA4L3, MAT2A, RIMBP2, NDN, CNBP, ALDH3B1, ACAP3,
MARCKSL1, TFPT, KPRP, PPP6R3, PIWIL1, PROC, MTCL3, PHLDA2, EIF4G2, MROH9, PSMD2, NUCKS1, FXYD5, SCRN1, PRSS21, SERPINA1, CLDN10, ANTXR2, SLC67A2, TCP1, HMG20A, MTPAP, EMC4, HAUS5, LENEP,
WNT1, PRR14, CCR10, ATP6AP1, KDM8, AMZ2, ZSWIM3, GPC6, OSGIN1, DZIP1L, ARMH1, MRPS34, WDR43, ANKS4B, FHL1, LIPI, RANBP17, RNF14, CHAD, MCM4, KCNK5, CTCF, DLG5, RCC2, FCSK,
MST1R, PAH, CSE1L, MEGF8, BMPR2, SOCS5, WNT3A, AASDHPPT, NOL6, TBPL1, DMBT1, TRAPPC6B, GNB1L, NCAPH, TRIM68, ATXN2, GNAZ, SGCE, PHAX, CCDC14, ZMIZ1, RFTN1, FKRP, HNRNPDL, MRGPRX2,
BCL2L12, SCG2, C11orf58, DSTYK, SEPTIN6, P4HA2, ERLIN1, ZBTB49, DEUP1, IQCC, CA5A, TASP1, KYNU, ADCY4, GNRH1, TCF23, CCDC93, GNPAT, ATP6V0A2, ANKZF1, KIF3B, MXD3, PSD, RAB3GAP1, TMEM65,
MRPL44, ADGRE5, ARSA, LTBR, FGR, DOCK3, EDDM3B, AGK, MICAL3, RC3H1, TAGAP, RUNX1T1, ADCY6, MORN2, RCC1L, SEZ6L, CENPE, RAPGEF4, CPNE6, KRTAP13-2, VWA2, HTR5A, SH2B1, RPL21, RAB11FIP2,
SLC25A26, TMEM68, RNPEPL1, CCKAR, FCGR2B, DNAH5, CRISP2, GABRB1, IDE, SH3BP5L, CNPY3, CCRL2, CAPN9, KRT79, NPHS2, CDC42EP5, BIK, VIL1, SQOR, ADCY3, MEST, RAB11FIP3, RNF25, PDGFC, C1QC,
FBXO43, MATN1, SLC34A2, BCL9L, ERGIC1, NMUR1, NARS2, APOF, IRAK3, CAVIN3, KDELR1, CYP2E1, ARF5, MBOAT2, PCDHA12, ZNF335, ZNF483, RTL3, DCTD, SPATA2L, ADGRB3, CHMP4C, NELL2, GTF2F1, THUMPD1,
ALDH16A1, PSMD10, TADA1, SNIP1, SH3RF3, SPIRE1, RBM34, GLRA3, DCAF12, SORCS2, SLC44A3, TCEAL9, CLK4, PIGM, SYNGR3, ENTR1, MYF6, GJA3, CRLF2, NEDD8, MTMR10, ZNF454, GBP4, EXOC2, CTNNA2,
GDF7, TIMMDC1, ZNF292, INTS6L, BNIP2, TBP, ILF3, AGPAT4, GAPVD1, ANKDD1B, ANAPC13, PAQR3, ATP8B1, PTPRH, RNF167, MOV10, NUDCD3, TRIM2, NANS, TTC21B, TMLHE, UNC119B, YME1L1, MAP3K12, COMMD1,
NQO1, EXOSC5, PTPRN2, CNOT11, ACTR2, PDE6D, IGSF6, ICOS, CFAP20, RAN, TMEM11, JAML, KLHL10, CSTF2, UBL5, LYPD1, PPAT, HLA-DQA1, GRIN1, EFHC1, IKZF5, DNAJB4, LRRC18, PLIN5, ELP2,
RAD54L2, TAC1, TMPRSS11A, COL6A2, NUP43, NOL11, DBNL, GAL3ST4, PPP1R7, RPL19, PRKCZ, EGFR, ALDH18A1, TINAGL1, RSPO3, GPR152, WDR13, STON1, RIOK2, F13B, BLTP2, PABPN1L, RGL2, SATB1, SARS1,
NUDT3, ATG4A, GALNT11, TAP2, CUL2, MYO1E, DHX40, MTERF1, RPRM, DPCD, CD2AP, BPIFB3, SUPT5H, RNASEK, MREG, MANSC1, REPS1, FSCN1, CCDC159, ARHGAP1, NGRN, CMTM7, PRRG2, CUX2, SLC38A10,
GINS4, MICAL2, FRRS1, STK40, PLEKHF1, CRYBB1, ALDH3A2, FAHD1, VPS26B, CDH19, FBXO16, CDX1, BRI3BP, PNISR, GCC2, ZGPAT, ATP6V0D2, MSH3, PFN3, SEMA6B, WBP4, ERO1A, COQ9, CRABP2, GIGYF2,
SLC13A3, MMP11, DET1, TMEM163, ANKS1B, AEBP1, APIP, RGCC, SPICE1, DISC1, ANKRD26, KDF1, NUP160, DVL1, SLC31A2, MACROD1, ANXA10, TRIM26, ASGR2, LCK, ZHX2, EIF4EBP3, ANKRD40, KRT24, IFT70A,
SLC71A2, RAB20, SRCAP, MYT1L, TCEA2, ACTL6B, PLD3, MRPS31, GNMT, DBN1, MED17, CABP5, SLC1A7, SETD2, VDR, ZNF263, SH3PXD2B, EIPR1, LANCL2, TSPYL1, SCLY, CD99L2, IL25, PADI6, CD53,
MPZL3, CPSF7, MTSS2, SIM1, ZBTB35, TMIE, C9orf85, DHX30, OMA1, SLC25A22, SV2A, RPAIN, MMP28, ZNF76, CARNS1, PRSS46P, CIMAP1C, CAPRIN1, ICAM1, PCDHA4, REG1A, CENPT, MFSD2B, WDR37, GPRIN1,
MARVELD2, DNASE1L3, RAB7A, ALLC, ANGPT2, TMEM164, FAM111A, PNCK, DRAXIN, HOXA4, BEX3, CCDC63, VPS28, SGK2, B3GALNT1, TMA16, EIF5A, DDX46, SF3B3, LIM2, AHSG, STX5, KIDINS220, SCP2, NRM,
SFTPD, RPS16, CSNK2A2, MELTF, SELE, CCIN, FLRT3, MTM1, SLC26A9, LSM12, LMTK3, PAPOLG, RCCD1, MEIOB, HOXB1, NDUFB9, LARS1, VIPAS39, CCR8, ARMCX2, SNORC, ABCG2, SLC30A1, DNAH7, PTPRN,
KRT76, PLA2G4B, GBP2, SYT13, C1QTNF2, ATP6V0B, TSPAN7, ARTN, DHRS11, ABHD5, HNRNPK, CHRNE, PISD, PACSIN1, SEPTIN14, EMP2, RAC1, SLF2, TRAM1, EPHA6, RAD51AP1, CHST9, NLGN3, CPSF3, KCTD13,
FGF9, TLCD3A, PPARGC1A, PPP2CA, TEKT3, RNFT2, HAUS3, DNMT1, NMI, MBL2, MRPL48, OR6B1, NUP188, PAFAH1B2, MAPK8IP1, TBX19, HYAL1, ANKRD13C, ADHFE1, SEC23IP, APBB1, MANSC4, SNURF, HSD17B2, ALKBH2,
APOBEC3B, OGFOD3, ADAMTS13, CLEC7A, BTBD9, AURKB, TBCB, ERN2, CAV3, OSGEP, ERICH6B, HLTF, ANO9, PROX2, NUTF2, NOXA1, PFDN1, EMG1, HES5, SLC35G6, TXNDC9, PPM1G, GNGT2, EPX, FASTKD5,
TRIM31, POMK, SUGP2, PIF1, ZWINT, TAAR2, DNAH10, ROR2, GON4L, CNFN, GCH1, ARGLU1, PPY, PDXK, SPR, ZNF518B, BAIAP2L2, NIPAL3, WBP11, SMYD3, KMT2B, ASIC2, NMT2, NADK2, CFB,
DDX17, ANGPTL2, SMCR8, LRFN5, DPEP1, HSD3B7, TRAM1L1, ZSWIM1, AIMP1, GPBAR1, SYNGAP1, OLFML3, TRIM47, DDX25, CER1, IMPA2, TCF21, NPEPPS, NLGN1, KTI12, WNT9A, NR1H4, AP2M1, GTF2E1, METAP2,
CDK5, VASH1, MLLT3, NBEA, AGPAT1, CLIP1, OXGR1, CDYL2, CLMB, MCOLN2, TFAP2A, FGF14, SLX9, CDRT4, UBE2H, NUB1, SDHC, SLC22A12, TCF20, SELENOT, EMID1, ZFAND3, UBAC1, N4BP1, FLI1,
TP73, KRT13, GIN1, INPP1, CPE, F3, DSG1, UNCX, SIRT7, JUND, GSTCD, CDON, SECTM1, CRIM1, STC1, PGLYRP1, SLC52A2, NUBP1, FANCI, REEP5, SMURF2, RNFT1, LMO7, ODAPH, RANBP9,
COMMD3-BMI1, ZNF334, SPEN, TMEM82, MFNG, NOAZFP, AIFM1, RXRG, RNF130, CCDC22, CD3D, RSU1, ATAD2, IRX1, LRRC69, ANAPC1, LEFTY1, CCL2, INO80C, NEURL4, TDRD3, DUSP26, DPF2, ENAM, NADSYN1,
NHLRC2, CRTAP, PLEKHA1, SLC25A32, CAV1, MRPL53, MPDU1, ERF, RRP36, WDR55, DHX34, PLCZ1, RNF183, RASL11A, TRUB1, WDR19, CLPX, PIGN, POU2AF1, ZMYND8, WIPF1, SLCO2B1, YIPF5, CELF3, NNMT,
IRF5, TRA2A, HLF, PDXP, OAZ3, SLC23A1, NANP, NDUFV2, AP5M1, AMACR, CHRNB2, TRIM44, TIMM50, MED31, REXO2, DACH1, NME3, CHURC1, C15orf40, ETAA1, SLC2A10, IGF2BP1, INTS4, ANTXR1, ZMYM1,
AP3M2, PRSS23, PDGFRL, FXN, THOC1, GALNT5, NR1I3, SRPK1, TCIM, NDUFA5, TMEM143, ALDH6A1, SMIM8, DOCK2, CCDC182, ELMOD1, CHCT1, NAT9, ZBTB22, MAPK9, APOA2, POLR1G, PTPRS, EIF4EBP2, HNMT,
PDLIM5, TRIML1, BROX, STEAP3, GPC1, KIF22, CASZ1, RMND1, NUAK1, PIGA, TRAM2, SLC41A3, TSPOAP1, ARMC7, B4GALT3, GNAT2, PGF, MTRF1L, SLC12A3, GCLC, FKBP11, PEX3, EIF4A3, EGFL7, GLE1,
TMCC3, NFXL1, TRIB3, ADM, YIPF4, MANEA, LMBR1L, CDC37, PRR12, USO1, SLC22A24, SALL1, VEGFC, CAPG, NSUN7, MEF2B, GOLM2, TFAM, CPA1, PSMB3, FCGR2A, MGST2, KREMEN2, STAMBPL1, ANKRD13D,
UBALD2, MFAP2, EPHX3, CA13, ISX, LGALS4, RUBCNL, GFOD2, SART3, SPTLC1, IKZF1, WAC, CYFIP2, GPR160, SAT2, ARRDC2, SUN5, SP110, CTRB2, CDO1, FOXG1, NSMCE3, HES2, SLC39A8, EARS2,
KRT36, TRAPPC2L, TRIM39, ASB2, PRELID1, HMOX2, CHL1, MPI, TRMT2A, ZNF354C, SHLD2, SSH3, MDFI, SULT1C2, GDF1, JUN, FBXO34, PRPS2, LRRC25, NFATC1, MOGAT2, TLX3, KLHL28, PRKRIP1, PSMD11,
KPNA4, ZNF691, TEK, CCHCR1, TAP1, SIX3, MAP3K6, MMP12, CCR1, MRPL21, TMEM79, OBP2B, CRISP1, IL17A, KANSL1L, MINPP1, FUNDC2, RCL1, LRP1, SMPD1, PDE4A, INHBC, TM4SF4, DPM1, SMS,
THOC3, MTA1, APLP2, ZNF25, RPL35, GCGR, AIRE, GMDS, C11orf65, GNA13, RAB39A, CAMK2G, LAMP3, BMP15, FGFBP1, BNIPL, GGT1, ARL8A, C4orf17, ANXA1, MTERF3, ROMO1, VSIR, BOP1, C19orf25,
FYRD1, MPO, AADAT, PARD3, SNCB, IMPG2, RLBP1, SLC46A3, GNB2, PTGES, FIGN, RBM8A, MRPL54, CEPT1, HECTD2, KCNJ16, RABGAP1L, FBXO2, DRAP1, BTG4, CLCA1, UQCRC2, BUB1, BSG, LOC102288414,
KCNRG, BBOF1, GAB3, FLNA, NDUFV3, ACOT1, EVC, LRRIQ3, HAS1, IGBP1, COMMD5, LRP12, ANK3, GBP3, CCL19, CBR3, CDH16, TNFAIP2, ZNF623, LRRC55, CARM1, HSPA1L, PNMA8B, NUPR1, CCBE1,
STAC2, ELAVL2, MFAP4, ME2, SSBP2, BCS1L, AIF1L, SCN5A, PNOC, SORBS2, MZF1, ATG4C, EP400, CFAP410, RTL4, BAZ1B, IL31RA, UTP11, LAMC1, GPATCH1, SULT1B1, TMEM52, RBM47, MEP1A, COL5A2,
PHF12, GTF2A1, F2, PKN2, LTA4H, SLC7A7, NUBPL, RNF144B, RAB19, UQCRQ, ZC3H11D, ARK2N, TSLIG3C, ARMC12, LOC100129924, ST8SIA6, CSMD3, AZGP1, CCNB1, BDH2, NDUFAF3, KRTCAP3, EMSY, DCPH1, MRPS18C,
TRUB2, PRDM4, FSTL4, RBP3, FBXW4, PLA2G4E, GPR6, SF3A3, OPRK1, MUC15, CDK18, CHD3, B3GNT2, FKBP5, ERH, HECA, PRRC1, ARF6, YTHDF3, DESI2, SLC13A5, MAEL, SERPINE1, FAM81A, PAM,
CSPG4, AVEN, CIAO3, GADD45G, PROZ, PDE9A, ZFAND6, CENATAC, LONRF3, FAM241B, CCN5, CGAS, MFRP, GNG7, TMC8, SUFU, MAB21L4, GFY, ANKMY1, DCBLD1, RSAD1, EXOSC2, KRT40, TGFBR2, TES,
LRRN2, GPN2, SLC25A14, HEPH, EMCN, IGFBP6, LYG1, CCNG1, CHPT1, B3GNT8, F2RL1, TRAF1, LPAR2, SDCBP2, DACH2, COX7A2L, ASIC3, LAS1L, PTF1A, UPP1, TMPRSS12, ARHGDIA, RTN1, PHLDA1, EMP3,
SPIDR, EIF4EBP1, VRK2, TREML2, SERPINA12, ZNF585A, SMC4, RPS24, SLAMF9, SLC27A1, CEP89, IL17D, IFI35, PRKAB1, E2F3, AQP7, MS4A3, LIPN, EIF2B1, ZBTB18, SLC3A1, MYBPC2, ZFP28, TSGA10IP, CDC42EP2,
BRINP1, RIOK1, IGSF3, SRBD1, IFT56, PEX11G, COL6A6, OR9A2, TSPAN10, RNF114, AGXT, FGL2, VCPIP1, BLCAP, WNT11, FBXW9, RNF214, EDC4, DERL1, STC2, TMEM81, ZNF770, CHEK1, PXMP2, UVSSA,
AP4E1, SCX, SLC16A8, PGM5, CYP26B1, PLEKHG4, ESRP1, ZER1, ZNF366, PLK1, INTS3, ARHGEF25, EIF3B, PLAG1, CCNH, C10orf90, DYDC1, GTF2E2, MAGT1, MIS12, FHL5, PPP4C, PMPCA, FOXD2, HDGF,
PPP1CA, PNLIP, MAP3K20, SMARCA2, DAB1, NT5DC2, TMPRSS11D, FKBP14, FADD, MYO1C, HSF2BP, ROM1, GNB4, SMAD9, SLC25A30, CD2, HYAL3, ANXA4, CWC22, RHOH, OR1L8, ZNF365, PUS10, HENMT1, ZCCHC9,
CPLANE1, ADGRL3, FCMR, GID4, SNUPN, LONP1, ROBO4, CD74, MLLT1, RIN2, PTPRJ, ORC5, KCNF1, MACIR, HUS1, ADGRG4, NME8, ADCY5, ATPSCKMT, ZAN, TEX13A, PANX1, SCN3B, NT5C, SBF1,
MAN1B1, UGP2, ADRB2, SARDH, PABIR1, STAR, ZNF354A, ARL16, CLTRN, RSPO4, MCM3AP, P2RY6, PHF23, SGF29, SLC28A2, BUB3, SMPX, CNOT4, DNAI1, SLC44A4, SOX14, ERRFI1, CES4A, BORCS8, RFC3,
PSMB6, PIM2, ATP6V0C, ABTB1, PYGB, NXPH4, PSMD14, CMTM3, D2HGDH, LAT, CCL11, MDFIC, PARD3B, UNC13D, SLCO4A1, ZNF14, MROH7, DAPP1, APOA4, SESN2, IL20RA, TTLL3, CD302, ACSM3, TBC1D22B,
KIRREL2, GMNN, REEP3, ADCYAP1, SNAP29, HECTD4, YWHAG, H2BC10, HACL2, SEMA6D, AKIRIN1, PLA2G4A, FAM178B, MCAT, PELI2, SLC4A10, PELI3, RPS6KA2, NOS3, CYP7B1, TWSG1, SCIN, MAP2K4, FMO2, DXO,
SYTL1, PLEC, USP46, HLA-A, TMC4, RPAP2, ARL4A, ABCA8, TMC6, UCP2, SPIB, ALG14, RNASE1, PDHA1, EEPD1, TOX3, CCDC71L, VLDLR, CSAD, NRARP, DDHD1, ATP5PD, STK11IP, UBE2A, PPP1R3G,
CWC27, UBIAD1, SLITRK5, SERPINA5, B3GALT4, C5orf63, SERPINA6, RPUSD1, DSE, ANGPTL7, AURKC, ZBTB7C, POLR1H, CENPM, DPP8, PCNX1, PDE6H, REC114, FTSJ1, H3C15, NAA16, SPPL2C, CDHR1, RRH, DCUN1D3,
HTR2A, LTBP1, ANKMY2, TRIM60, FEM1B, ISLR2, MAGEB16, HSPB8, FSAF1, KCNB2, FAM50A, RAB3C, IQGAP3, FIZ1, FLT3LG, LIMA1, DYNC2I1, NCSTN, IL27, FITM1, HGFAC, TRMT1, KPTN, CHCHD6, ITPRIP,
ZC3H3, C16orf96, POLR2G, RABL3, PARP9, KIF18A, LCMT1, COX15, RAI2, GSAP, NDUFAF4, SLC14A2, KCNQ1, HHIPL1, DPM3, CYB5D2, MATN4, RPS15, ZKSCAN1, PSMD3, CDC42BPA, MRPL27, UVRAG, GAPT, UNC13B,
CNGA1, XIRP1, GOT1, AMDHD1, MRPL51, CFAP95, METTL21A, EFNB1, REG3G, SERP1, RASGEF1A, CNOT3, DAB2IP, AOAH, TRMT5, LRP3, CLDN8, PRMT2, HELZ, PAK3, NECAB2, CIP2A, RGS7, SDHB, RNF10,
POLDIP2, MBD1, KLF5, CSDE1, TMEM218, OPLAH, ELOVL4, PCMTD2, TMEM91, TUBGCP5, VPREB3, TMEM60, CCDC28A, LUC7L2, COLEC12, XRCC1, SHC3, CCNB2, NUCB2, C11orf24, FOXP4, LYPD5, ACOT8, ATL2, PDE4B,
TWF1, KCNV2, MTFP1, COL13A1, POF1B, INTS13, RNF185, CRISPLD1, HINT2, TXLNA, TRAF3IP3, MSANTD1, HACL1, PLA2G4D, IL5RA, CLEC12B, CYSLTR1, ZKSCAN3, PCDHA2, POMGNT2, USP21, CLCN1, KBTBD4, KLHL5, G3BP1,
UBE2Q1, SERPINB7, SIX1, GGN, RNASE10, INHA, SLAMF7, DNMT3B, GCAT, S1PR2, ENG, POFUT3, RHEBL1, PARVG, NPFFR2, PDE10A, CRB2, APBA2, AUP1, PEX6, KNG1, CFAP57, RHBDF2, WIZ, MRPL57,
BFSP2, CNOT9, MCM9, SPEM1, CFI, C5orf15, DUOX1, TULP1, PELO, RPH3A, SLC25A53, HMG20B, SLC23A2, RNF215, ADCK2, METTL15, RIOK3, PLPP2, PPEF1, BCAT2, CFAP418, LAMB2, TNFAIP6, ACAP1, CHD8,
GOLGA2, SNX4, PDCD4, RGMB, APBA3, FRMPD1, CASD1, MIEF2, PRSS45P, LOXL3, KRT27, GIMAP6, MEIS3, TNFRSF17, ZFYVE19, AQP3, SERPING1, USB1, SLC22A6, CHDH, RNF121, GPX8, TMEM38A, LIAT1, IL13RA1,
MDGA1, PPP1R3A, CELA2A, HINFP, S1PR4, ASXL3, IRAK1, CCDC68, SRSF9, SOFU1, TRDN, PGBD1, MARCHF3, EVL, ADCY7, PAIP2, MYO5A, MC4R, MKRN1, ITIH4, SYT8, UNG, POLD2, ROPN1L, MCU,
GSTA3, ICAM2, MED11, NCF4, SHROOM1, CCDC106, STMND1, HSPG2, AFG1L, CETN3, SMG9, IER5L, GABARAP, OCLN, SOX15, TOMM40, EPHX4, ARR3, SPZ1
